# ZNF267 (zinc finger protein 267)

Organism: Homo sapiens
Source: ChEA3, Enrichr query co-occurrence library
Content: the 300 genes that most often appear with the factor in gene lists submitted for enrichment analysis

Co-occurring genes (298):
EGR1, NCOA3, PMAIP1, BHLHE40, TNFAIP3, BIRC3, NAMPT, DUSP5, ICAM1, NFKBIA, CXCL10, IRF1, CXCL8, AURKB, KLF6, ATF3, HOOK2, SGK1, DDIT4, CXCR4, CD83, NABP1, SOCS3, IER3, SOD2,
FEM1C, RAB8B, HIF1A, FOS, IFIT3, SLC38A1, CCL2, RIPK2, BCL2A1, CDKN1A, STAT1, RGS2, PTGS2, NFKBIZ, ADM, IFI16, BAZ1A, JUNB, MCL1, SLC2A3, TRIB1, MAP3K8, GBP1, DUSP6, GADD45B,
CD44, TRAF3, MTHFD2, INSIG1, GBP2, LYN, MAFF, CD274, ZFP36, DUSP12, STK17B, TIPARP, JUN, UGCG, IFI44, PLSCR1, SRGN, IFI44L, B3GNT2, SAMD9, KLF10, ANXA1, IFITM1, CTSS, KLF4,
WARS1, GCH1, PELI1, CKS2, KBTBD8, TANK, SNX10, DDX21, ARRDC3, IL1B, BRIP1, FASN, COLEC11, PTGER4, GADD45A, CSRNP1, MYC, TNFSF10, PXDN, IFI30, NR4A2, TNFAIP8, PPIF, PRNP, DNAJA1,
IFIT2, ITM2C, PLAUR, ISG20, POLR1G, FNDC3B, AHR, RESF1, EFNA2, PPP1R15A, CD55, PHLDA1, BCL6, GEM, DDX60, RELB, JAK2, LRIG1, RGS1, HSPH1, SRCAP, MT2A, IFIT1, RNF213, THBS1,
NFIL3, SAMD9L, DRAM1, REL, LONP1, SERPINB8, IFIH1, NFKB1, CFLAR, IVNS1ABP, LMNB1, SKIL, SLC7A5, ARL5B, HOOK1, DNAJB4, PARP14, DUSP4, DUSP2, NRIP1, TNFAIP6, B2M, IL6ST, BTG2, PFKFB3,
HECA, CD69, CYLD, NMI, IFI6, IL6, PRDM1, LCOR, ZNF92, GDF15, HBEGF, POLR1B, IFRD1, IL7R, SMAD7, NR4A3, EGR2, IL32, DDR2, GBP3, JMJD1C, XAF1, ZC3H12A, GBP4, CCN1,
TFRC, PSMB9, TGIF1, PLK2, EPSTI1, NFKB2, SP100, RIGI, ISG15, ARID5B, STX11, PLEK, HHAT, RNF19B, TRIM22, CXCL1, HMOX1, HIVEP1, BASP1, LAMP3, ZNF217, PDPK1, FOSL2, CXCL2, CELSR1,
OAS1, PTP4A1, EPRS1, RND3, PDE4B, BTG1, DHX15, SLC7A11, MX1, RNF138, NR3C1, PPP1R15B, SDCBP, ETS1, DUSP10, CCL20, CLIC4, DDX3X, RGS16, UPP1, CTDSP2, CPEB4, RSAD2, TNFAIP2, CHD1,
IER5, CHORDC1, HIVEP2, ETS2, ZNF107, TXNIP, APOL6, ARID5A, MXD1, CCND2, VEGFA, DEK, BCLAF1, E2F3, INHBA, SAMSN1, HERC5, TSC22D3, VCAN, PLAU, C3, CREM, CREBRF, NIBAN1, PKN1,
WSB1, CCL5, BCL3, IRS2, LDLR, SLFN5, NINJ1, SOCS1, CYP1B1, MELTF, PNRC1, IFNGR1, AMD1, ID2, CEBPD, ST8SIA4, ARTN, XRN1, DNAJB9, TGFBI, CLEC2B, CEMIP2, MLF2, CMPK2, ZFP36L1,
SLC38A2, SEC14L2, ARL4C, CREB5, STK38L, HSP90AA1, EIF5, HSPA13, KLF2, KLF5, SMIM29, SH2B3, HNRNPU, G0S2, CTSC, DLEC1, MARCKS, FOSB, UBE2D1, DOCK4, NR4A1, TNFSF13B, ELL2
